microRNA set: regulation of ossification (GO:0030278)
Species: Rattus norvegicus
Database: miEAA, GO Annotations indirect mature

microRNAs (10):
- rno-miR-350
- rno-miR-30e-5p
- rno-miR-503-5p
- rno-miR-290
- rno-miR-130a-3p
- rno-miR-24-3p
- rno-miR-30a-5p
- rno-miR-382-5p
- rno-miR-30b-5p
- rno-miR-30c-5p
